Organism: Caenorhabditis elegans
Source: WormBase anatomy annotations
Further genes annotated only to more specific terms: 374

Genes expressed here: enriched, WBPaper00061651 (188):
acc-2, act-2, aex-5, akap-1, aldo-1, apl-1, ast-1, bug-1, C01A2.4, C01G5.25, C15H9.9, C17G10.7, C17H12.10, C18B2.4, C30E1.9, C37C3.2, C39D10.11, cab-1, cah-4, casy-1, cbn-1, cdr-4, cey-1, cla-1, clc-3,
clp-4, cmd-1, cox-5B, cpx-1, crt-1, cysl-1, D2023.3, DH11.5, dpsm-1, drn-1, droe-4, eat-16, eat-4, egl-21, egl-3, enol-1, F07H5.4, F09F9.5, F10E7.9, F20D1.3, F21C10.3, F21D12.3, F23A7.4, F23C8.13, F28E10.1,
F31B12.4, F32B5.7, F39H12.3, F46A8.13, F49C12.12, F54E4.3, F56F10.2, F58H1.7, fbxa-24, fkb-2, flcn-1, flp-16, flp-20, flp-7, flwr-1, fox-1, frpr-9, gab-1, glb-23, glb-32, gpc-2, gpd-2, his-35, his-41, his-71,
hmg-11, hsp-1, hsp-4, hsp-90, ida-1, ins-1, ins-17, inx-1, ipgm-1, istr-1, K02F2.5, kin-1, lbp-9, lep-5, let-70, lgg-1, lgg-2, linc-5, marc-4, mdh-1, mdt-26, mfsd-6, mod-1, mstr-1, nep-26,
nlp-11, nlp-13, nlp-18, nlp-36, nlp-41, nlp-48, nlp-55, nlp-7, nlp-80, nlp-9, nra-1, nrsn-1, nssp-37, nssp-38, nssp-65, nssp-91, pamn-1, par-5, pck-1, pfn-1, pgal-1, pghm-1, plp-1, pmr-1, prhg-1,
ptp-1, ptp-3, ptrg-1, R02F2.1, R12G8.1, rab-1, rab-3, ran-1, rhgf-2, rimb-1, rpl-19, rpl-24, rpl-41.2, saeg-2, sbt-1, seb-3, sem-4, ser-2, shk-1, snt-1, snt-4, spg-20, sto-2, sto-4, sue-1,
T01G1.2, T04C9.1, T06F4.1, T22F7.4, tmem-184, tos-1, tpan-1, tpi-1, tyra-2, ubq-1, ubql-1, unc-1, unc-104, unc-108, unc-14, unc-32, unc-41, unc-54, unc-69, unc-7, unc-86, vha-1, vha-2, VM106R.1, W01B11.6,
W05H12.1, W07E11.1, xbp-1, Y41C4A.17, Y43F8B.2, Y43F8C.11, Y47A7.2, Y54G2A.18, Y58A7A.5, ZC449.4, ZK1320.13, ZK154.6, ZK54.3

Structure: AIZ
Neuron class of two interneurons with cell bodies situated in the lateral ganglia, one of the main classes of integrating neuron for the receptors of the amphid sensilla.
Identifier: WBbt:0005836
Parent terms: is a interneuron
Child terms with annotated genes: AIZR (339); AIZL (463)
